GO term: beta-tubulin binding
Species: Canis lupus familiaris
Database: Gene Ontology annotations
Description: Binding to the microtubule constituent protein beta-tubulin.
Identifier: GO:0048487
Synonyms: beta tubulin binding
Parent terms: is a tubulin binding
Aspect: molecular function
Evidence codes: IBA biological aspect of ancestor; IEA electronic annotation

Genes annotated directly (1):
- IFT74 (intraflagellar transport 74): enables, IEA; IBA

Genes annotated directly: enables, IEA (26):
A0A8I3Q4R6, APPL1, ARL8B, CCT5, DNAI7, EML4, GABARAP, GJA1, GJB6, HDAC6, HTT, LRPPRC, MAP1S, NDEL1, PACRG, PEX14, RACGAP1, RANBP10, SMC3, SPAST, SYT11, TBCA, TBCD, TTLL7, UXT,
VAPB
